Organism: Macaca mulatta
Source: Gene Ontology annotations
Aspect: molecular function
Evidence codes: IBA biological aspect of ancestor; IEA electronic annotation

Genes annotated directly (7):
- CXCL16 (C-X-C motif chemokine ligand 16): enables, IEA; IBA
- LRP10 (LDL receptor related protein 10): enables, IBA; IEA
- OLR1: enables, IBA
- CD36 (CD36 molecule): enables, IBA; IEA
- LRP1B (LDL receptor related protein 1B): enables, IBA
- LDLR: enables, IEA; IBA
- STAB2 (stabilin 2): enables, IEA; IBA

Genes annotated directly: enables, IEA (5):
LRP8, LRP6, VLDLR, STAB1, LRP1

GO term: low-density lipoprotein particle receptor activity
Combining with a low-density lipoprotein particle and delivering the low-density lipoprotein particle into the cell via endocytosis.
Identifier: GO:0005041
Synonyms: LDL receptor; LDLR activity
Parent terms: is a lipoprotein particle receptor activity
